negative regulation of vascular associated smooth muscle cell proliferation
Mus musculus, Gene Ontology annotations

Any process that stops, prevents or reduces the frequency, rate or extent of vascular smooth muscle cell proliferation.

Identifier: GO:1904706
Synonyms: down regulation of vascular smooth muscle cell proliferation; down regulation of VSMC proliferation; down-regulation of vascular smooth muscle cell proliferation; down-regulation of VSMC proliferation; downregulation of vascular smooth muscle cell proliferation; downregulation of VSMC proliferation
Parent terms: is a negative regulation of smooth muscle cell proliferation; is a regulation of vascular associated smooth muscle cell proliferation
Regulates: negatively regulates vascular associated smooth muscle cell proliferation
Aspect: biological process
Evidence codes: IDA direct assay; IEA electronic annotation; IGI genetic interaction; IMP mutant phenotype; ISO sequence orthology; ISS sequence or structural similarity

Genes annotated directly (11):
- Adipoq (adiponectin, C1Q and collagen domain containing): involved in, ISS; IEA; ISO
- Cdkn1b (cyclin dependent kinase inhibitor 1B): involved in, ISO; IEA
- Efemp2 (epidermal growth factor-containing fibulin-like extracellular matrix protein 2): involved in, IMP PMID:23636094
- Gna12 (guanine nucleotide binding protein, alpha 12): acts upstream of or within, ISO PMID:29453251
- Gna13 (guanine nucleotide binding protein, alpha 13): acts upstream of or within, ISO PMID:29453251
- Il10 (interleukin 10): involved in, IGI with Tnf PMID:26808574
- Myocd (myocardin): involved in, IDA (part of response to wounding) PMID:23825366
- Rgs5 (regulator of G-protein signaling 5): involved in, ISO; IEA
- Rhoa (ras homolog family member A): acts upstream of or within, ISO PMID:29453251
- S1pr2 (sphingosine-1-phosphate receptor 2): acts upstream of or within, ISO PMID:29453251
- Tafa5 (TAFA chemokine like family member 5): acts upstream of or within, IDA PMID:29453251; ISO PMID:29453251

Genes annotated directly: involved in, ISO (13):
Cav1, Drd4, Gstp1, Gstp2, Hmox1, Mef2c, Mfn2, Park7, Pparg, Pten, Tgfb3, Timp3, Tpm1

Genes annotated directly: involved in, IEA; ISO (7):
- Sod2 (superoxide dismutase 2, mitochondrial)
- Cnn1 (calponin 1)
- Pdcd4 (programmed cell death 4)
- Gper1 (G protein-coupled estrogen receptor 1)
- Apln (apelin)
- Prkg1 (protein kinase, cGMP-dependent, type I)
- Cdkn1a (cyclin dependent kinase inhibitor 1A)
